Organism: Candida dubliniensis CD36
Source: Gene Ontology annotations
Aspect: molecular function
Evidence codes: IEA electronic annotation

Genes annotated directly (1):
- GPI1: enables, IEA

GO term: phosphatidylinositol N-acetylglucosaminyltransferase activity
Catalysis of the reaction: UDP-N-acetyl-D-glucosamine + phosphatidylinositol = UDP + N-acetyl-D-glucosaminylphosphatidylinositol.
Identifier: GO:0017176
Parent terms: is a acetylglucosaminyltransferase activity
